# endometriosis of uterus

Organism: Xenopus laevis
Source: Alliance of Genome Resources disease annotations
Evidence codes: IEA electronic annotation

A uterine disease that is characterized by the presence of endometrial tissue grows outside of the endometrium, such as into the myometrium.

Associated genes (4):
- dnmt1.L (DNA methyltransferase 1 L homeolog): marker via orthology, IEA based on DNMT1 (Hsa)
- dnmt1.S (DNA methyltransferase 1 S homeolog): marker via orthology, IEA based on DNMT1 (Hsa)
- dnmt3a.L (DNA (cytosine-5-)-methyltransferase 3 alpha L homeolog): marker via orthology, IEA based on DNMT3A (Hsa)
- dnmt3a.S (DNA (cytosine-5-)-methyltransferase 3 alpha S homeolog): marker via orthology, IEA based on DNMT3A (Hsa)

Identifier: DOID:288
Synonyms: adenomyosis; endometriosis interna; endometriosis of myometrium; myometrium endometriosis; uterine adenomyosis
Parent terms: is a endometriosis; is a uterine disease
